# UUGGUAG

Organism: Arabidopsis thaliana
Source: miEAA, miRBase Seed family mature

microRNAs (1):
ath-miR5023
